diphthine-ammonia ligase activity
Dictyostelium discoideum, Gene Ontology annotations

Catalysis of the reaction: ATP + diphthine + NH4 = ADP + diphthamide + H+ + phosphate.

Identifier: GO:0017178
Parent terms: is a acid-ammonia (or amide) ligase activity
Aspect: molecular function
Evidence codes: IBA biological aspect of ancestor; IEA electronic annotation

Genes annotated directly (1):
- DDB_G0278373 (DUF71, ATP-binding region-containing protein): enables, IEA; IBA
